fascioliasis
Xenopus tropicalis, Alliance of Genome Resources disease annotations

A parasitic helminthiasis infectious disease that involves parasitic infection of the bile ducts of the liver by Fasciola hepatica or Fasciola gigantica. During the acute phase, manifestations include abdominal pain, hepatomegaly, fever, vomiting, diarrhea, urticaria and eosinophilia. Occasionally, infection occurs in intestinal wall, lungs, subcutaneous tissue, and pharyngeal mucosa.

Identifier: DOID:885
Synonyms: Fasciola hepatica infection; infection by Fasciola; liver flukes; sheep liver fluke infection
Parent terms: is a bile duct disease; is a fasciolopsiasis; is a Parasitic Liver Diseases
Evidence codes: IEA electronic annotation

Associated genes (2):
- ctsb (cathepsin B): marker via orthology, IEA based on Ctsb (Rno)
- glud1 (glutamate dehydrogenase 1): marker via orthology, IEA based on Glud1 (Rno)
